# CEPsoDR

Organism: Caenorhabditis elegans
Source: WormBase anatomy annotations

Cephalic socket

Genes expressed here (4):
- inx-12 (Innexin-12): WBPaper00034741 | enriched, WBPaper00061340
- inx-13 (Innexin): WBPaper00034741
- inx-5 (Innexin-5): WBPaper00034741
- mls-2 (Homeobox protein mls-2): WBPaper00041013 | enriched, WBPaper00061340

Genes expressed here: enriched, WBPaper00061340 (298):
abch-1, abcx-1, acs-3, aqp-2, asm-2, atat-2, atf-8, atn-1, bed-3, blmp-1, bus-18, C01B10.11, C01C10.2, C05D9.4, C06E4.2, C07F11.2, C08G9.2, C09F12.2, C09F5.1, C09G1.4, C11E4.6, C11H1.7, C11H1.9, C13G3.1, C14A11.9,
C14A4.13, C17G1.5, C26B9.2, C29E4.15, C34C12.6, C37E2.2, C38C3.6, C48E7.7, C49C3.15, C49H3.16, ccch-1, cdh-8, ceh-30, ceh-31, ceh-43, cepr-104.2, che-14, clc-2, clc-5, clc-6, clc-7, clc-8, clec-266, clp-10, cnc-10,
coel-1, col-105, col-113, col-14, col-154, col-155, col-177, col-186, col-33, col-56, col-68, col-88, col-89, ctg-1, cutl-17, cutl-20, cutl-21, cutl-22, cutl-24, cutl-25, cutl-26, cutl-28, cutl-8, cutl-9, D1046.16,
daf-42, dap-1, dbd-14, del-6, dhs-16, dhs-27, dnj-24, dpy-31, E02C12.11, eak-6, egl-18, elf-1, elt-6, F09C6.11, F09C6.12, F10G8.2, F13D11.4, F13G3.7, F13H10.6, F16F9.4, F20G2.3, F21G4.1, F26A1.3, F26A1.8, F26A1.9,
F26F12.3, F32A5.4, F32D8.3, F33A8.7, F33D4.6, F33G12.6, F34H10.3, F36A2.10, F38G1.3, F46C3.2, F46G11.2, F47D12.6, F48C5.2, F49C5.12, F49E10.4, F49H12.3, F54C8.6, F54D12.2, F55C10.5, F55D12.1, F56B3.2, F57F5.3, F57G12.2, F58E6.11, F59B10.5,
F59E11.7, F59F5.7, fbxa-220, fbxb-101, fbxb-74, fbxb-75, fbxo-11.2, fkb-7, fkh-9, flcn-1, flp-15, fmo-4, gfi-2, glam-5, gly-3, gly-6, gpx-5, grd-16, grh-1, grl-18, gtnt-38, gtnt-51, gur-3, H10E21.5, hgap-2,
hhat-1, hhat-2, hil-7, hog-1, hot-4, hot-6, hot-7, hpo-36, hrg-1, hsp-43, hum-2, igcm-1, jud-4, K01A2.5, K01B6.4, K02E10.6, K03H9.3, K08F8.7, K12G11.6, kal-1, kcc-2, kup-1, lact-2, lec-4, lfi-1,
lgc-27, lgl-1, lim-7, lin-26, lin-48, lpr-1, lpr-3, lpr-4, lpr-5, lpr-6, lron-15, ltd-1, M03F4.6, M110.8, M60.4, mab-31, madf-1, magu-4, mam-5, mam-8, mapk-15, mboa-1, mbtr-1, mex-3, mfb-1,
mua-3, nape-2, nex-3, nhr-11, nhr-183, nhr-201, nhr-23, nhr-49, nhr-62, nhr-91, nssp-35, nssp-91, oac-46, obr-2, otpl-1, pac-1, pat-12, pbo-5, peb-1, perm-5, phlp-2, plx-2, pqn-83, ptr-10, ptr-11,
ptr-15, ptr-2, ptr-22, pugs-2, pugs-4, R04B3.1, R05G6.10, R07B1.5, R07B1.6, R08A2.5, R08C7.1, R09A8.5, R12C12.5, rabr-1, rhgf-2, rig-4, sdz-38, sel-7, slt-1, snf-1, sox-3, spi-1, spsb-1, srg-23, srlf-31,
srx-76, str-148, strm-1, T01B10.5, T01C8.2, T04G9.4, T07F12.1, T08B2.12, T10B5.10, T10C6.7, T13C2.2, T14B4.5, T19C4.5, T19D12.3, T19D12.6, T23B3.2, T24B8.4, ttc-39B, tth-1, ugt-58, ugt-59, uig-1, unc-23, unc-83, vab-3,
vab-9, W03G11.4, Y22D7AL.6, Y32G9B.1, Y38H6A.5, Y38H6C.15, Y38H6C.16, Y40A1A.3, Y43F4A.1, Y47D9A.1, Y48G1A.2, Y50E8A.1, Y51H7C.8, Y54G2A.11, Y57E12AR.1, ZC412.10, ZC443.1, ZC449.5, ZC84.7, ZK546.2, ZK896.5, zmp-5, ztf-30

Identifier: WBbt:0004919
Parent terms: is a CEP socket cell; part of anterior ganglion (post); part of cephalic sensillum dorsal right
